Organism: Homo sapiens
Source: Enrichr library Rummagene signatures
Set type: gene sets mined from supplementary tables of open-access papers
Resource: https://rummagene.com/

Labelled down (100):
- ACP1 (acid phosphatase 1)
- AP3S1 (adaptor related protein complex 3 subunit sigma 1)
- APEX1 (apurinic/apyrimidinic endodeoxyribonuclease 1)
- BUB3 (BUB3 mitotic checkpoint protein)
- C1QBP (complement C1q binding protein)
- CANX (calnexin)
- CCNA2 (cyclin A2)
- CCT2 (chaperonin containing TCP1 subunit 2)
- CCT3 (chaperonin containing TCP1 subunit 3)
- CCT4 (chaperonin containing TCP1 subunit 4)
- CCT5 (chaperonin containing TCP1 subunit 5)
- CCT7 (chaperonin containing TCP1 subunit 7)
- CLNS1A (chloride nucleotide-sensitive channel 1A)
- COPS5 (COP9 signalosome subunit 5)
- CTPS1 (CTP synthase 1)
- CUL1 (cullin 1)
- CYC1 (cytochrome c1)
- DDX18 (DEAD-box helicase 18)
- DDX21 (DExD-box helicase 21)
- DHX15 (DEAH-box helicase 15)
- EIF1AX (eukaryotic translation initiation factor 1A X-linked)
- EIF1AY (eukaryotic translation initiation factor 1A Y-linked)
- EIF2S1 (eukaryotic translation initiation factor 2 subunit alpha)
- EIF4A1 (eukaryotic translation initiation factor 4A1)
- EIF4G2 (eukaryotic translation initiation factor 4 gamma 2)
- EPRS1 (glutamyl-prolyl-tRNA synthetase 1)
- ERH (ERH mRNA splicing and mitosis factor)
- ETF1 (eukaryotic translation termination factor 1)
- EXOSC7 (exosome component 7)
- GLO1 (glyoxalase I)
- GNL3 (G protein nucleolar 3)
- GOT2 (glutamic-oxaloacetic transaminase 2)
- GSPT1 (G1 to S phase transition 1)
- HDDC2 (HD domain containing 2)
- HSP90AB1 (heat shock protein 90 alpha family class B member 1)
- HSP90AB3P (heat shock protein 90 alpha family class B member 3, pseudogene)
- HSPD1 (heat shock protein family D (Hsp60) member 1)
- IARS1 (isoleucyl-tRNA synthetase 1)
- ILF2 (interleukin enhancer binding factor 2)
- KARS1 (lysyl-tRNA synthetase 1)
- KPNA2 (karyopherin subunit alpha 2)
- KPNB1 (karyopherin subunit beta 1)
- LDHA (lactate dehydrogenase A)
- LSM7 (LSM7 homolog, U6 small nuclear RNA and mRNA degradation associated)
- MCM6 (minichromosome maintenance complex component 6)
- MRPL23 (mitochondrial ribosomal protein L23)
- MRPL9 (mitochondrial ribosomal protein L9)
- MRPS18B (mitochondrial ribosomal protein S18B)
- NCBP1 (nuclear cap binding protein subunit 1)
- NOLC1 (nucleolar and coiled-body phosphoprotein 1)
- NPM1 (nucleophosmin 1)
- PHB2 (prohibitin 2)
- POLD2 (DNA polymerase delta 2, accessory subunit)
- PRDX3 (peroxiredoxin 3)
- PSMA2 (proteasome 20S subunit alpha 2)
- PSMA7 (proteasome 20S subunit alpha 7)
- PSMB3 (proteasome 20S subunit beta 3)
- PSMC4 (proteasome 26S subunit, ATPase 4)
- PSMC6 (proteasome 26S subunit, ATPase 6)
- PSMD1 (proteasome 26S subunit, non-ATPase 1)
- PSMD14 (proteasome 26S subunit, non-ATPase 14)
- PSMD7 (proteasome 26S subunit, non-ATPase 7)
- PWP1 (PWP1 homolog, endonuclein)
- RAD23B (RAD23 nucleotide excision repair protein B)
- RAN (RAN, member RAS oncogene family)
- RANBP1 (RAN binding protein 1)
- RPL18 (ribosomal protein L18)
- RPL22 (ribosomal protein L22)
- RPL34 (ribosomal protein L34)
- RSL1D1 (ribosomal L1 domain containing 1)
- RUVBL2 (RuvB like AAA ATPase 2)
- SERBP1 (SERPINE1 mRNA binding protein 1)
- SET (SET nuclear proto-oncogene)
- SETSIP (SET like protein)
- SF3A1 (splicing factor 3a subunit 1)
- SF3B3 (splicing factor 3b subunit 3)
- SMARCC1 (SWI/SNF related BAF chromatin remodeling complex subunit C1)
- SNRPA1 (small nuclear ribonucleoprotein polypeptide A')
- SNRPB2 (small nuclear ribonucleoprotein polypeptide B2)
- SNRPD2 (small nuclear ribonucleoprotein D2 polypeptide)
- SRM (spermidine synthase)
- SRPK1 (SRSF protein kinase 1)
- STARD7 (StAR related lipid transfer domain containing 7)
- SYNCRIP (synaptotagmin binding cytoplasmic RNA interacting protein)
- TARDBP (TAR DNA binding protein)
- TCP1 (t-complex 1)
- TFDP1 (transcription factor Dp-1)
- TFDP3 (transcription factor Dp family member 3)
- TOMM70 (translocase of outer mitochondrial membrane 70)
- TRIM28 (tripartite motif containing 28)
- UBE2E1 (ubiquitin conjugating enzyme E2 E1)
- UBE2L3 (ubiquitin conjugating enzyme E2 L3)
- UBE2L5 (ubiquitin conjugating enzyme E2 L5)
- VBP1 (VHL binding protein 1)
- VDAC1 (voltage dependent anion channel 1)
- XPO1 (exportin 1)
- XPOT (exportin for tRNA)
- XRCC6 (X-ray repair cross complementing 6)
- YWHAE (tyrosine 3-monooxygenase/tryptophan 5-monooxygenase activation protein epsilon)
- YWHAQ (tyrosine 3-monooxygenase/tryptophan 5-monooxygenase activation protein theta)

Gene list: PMC5364060-NIHMS808256-supplement-supp table1.xlsx-ST1a-LS Pathways Down - Genes-Myc Targets V1
Study: PMC5364060
